brainstem
Danio rerio, Alliance of Genome Resources curated wild-type expression

Multi-tissue structure that has as its parts the medulla oblongata of the hindbrain and the tegmentum of the midbrain.

Identifier: ZFA:0001707
Parent terms: is a anatomical entity; is a multi-tissue structure; part of central nervous system
Child terms with annotated genes: tegmentum (713); brainstem and spinal white matter (68); medulla oblongata (344)
Aspect: zebrafish anatomy
Further genes annotated only to more specific terms: 906

Genes expressed here (34):
- adcyap1r1a (ADCYAP receptor type Ia): (Adult, RT-PCR) PMID:31031705
- slc6a1a (solute carrier family 6 member 1a): (Adult, RT-PCR) PMID:27453477
- atoh1b (atonal bHLH transcription factor 1b): (Hatching:Long-pec, RNA in situ) PMID:20388506; (Pharyngula:Prim-5, RNA in situ) PMID:20388506
- spx (spexin hormone): (Larval:Days 7-13, RNA in situ) PMID:30903017
- gabarapb (GABA type A receptor-associated protein b): (Adult, RT-PCR) PMID:27453477
- gabrb4 (gamma-aminobutyric acid type A receptor subunit beta4): (Adult, RT-PCR) PMID:27453477
- panx1b (pannexin 1b): (Adult, RT-PCR) PMID:24194896
- adcyap1a (adenylate cyclase activating polypeptide 1a): (Adult, RT-PCR) PMID:31031705
- urp2 (urotensin II-related peptide): (Adult, RNA in situ) PMID:36862758
- gabra3l: (Adult, RT-PCR) PMID:27453477
- slc12a5b (solute carrier family 12 member 5b): (Adult, RT-PCR) PMID:27453477
- gabrb2a (gamma-aminobutyric acid type A receptor subunit beta2a): (Adult, RT-PCR) PMID:27453477
- gabrd (gamma-aminobutyric acid type A receptor subunit delta): (Adult, RT-PCR) PMID:27453477
- gad2 (glutamate decarboxylase 2): (Adult, RT-PCR) PMID:27453477
- abat (4-aminobutyrate aminotransferase): (Adult, RT-PCR) PMID:27453477
- nmu (neuromedin U): (Pharyngula:Prim-5, RNA in situ) PMID:26889812; (Hatching:Long-pec, RNA in situ) PMID:26889812
- slc12a2 (solute carrier family 12 member 2): (Adult, RT-PCR) PMID:27453477
- gad1b (glutamate decarboxylase 1b): (Adult, RT-PCR) PMID:27453477
- gabra1 (gamma-aminobutyric acid type A receptor subunit alpha1): (Adult, RT-PCR) PMID:27453477
- gabrg2 (gamma-aminobutyric acid type A receptor subunit gamma2): (Adult, RT-PCR) PMID:27453477
- adcyap1r1b (ADCYAP receptor type Ib): (Adult, RT-PCR) PMID:31031705
- fancg (FA complementation group G): (Adult, RNA in situ) PMID:19101574
- gabbr1b (gamma-aminobutyric acid type B receptor subunit 1b): (Adult, RT-PCR) PMID:27453477
- gabarapa (GABA type A receptor-associated protein a): (Adult, RT-PCR) PMID:27453477
- gabra5 (gamma-aminobutyric acid type A receptor subunit alpha5): (Adult, RT-PCR) PMID:27453477
- gabrb1 (gamma-aminobutyric acid type A receptor subunit beta1): (Adult, RT-PCR) PMID:27453477
- slc6a1b (solute carrier family 6 member 1b): (Adult, RT-PCR) PMID:27453477
- panx1a (pannexin 1a): (Adult, RT-PCR) PMID:24194896
- gabrr2a (gamma-aminobutyric acid type A receptor subunit rho2a): (Adult, RT-PCR) PMID:27453477
- nmur3 (neuromedin U receptor 3): (Larval:Day 5, RNA in situ) PMID:26889812
- gabbr2 (gamma-aminobutyric acid type B receptor subunit 2): (Adult, RT-PCR) PMID:27453477
- s1pr2 (sphingosine-1-phosphate receptor 2): (Larval:Protruding-mouth, RNA in situ) PMID:24176858
- atoh1a (atonal bHLH transcription factor 1a): (Hatching:Long-pec, RNA in situ) PMID:20388506; (Pharyngula:Prim-5, RNA in situ) PMID:20388506
- adcyap1b (adenylate cyclase activating polypeptide 1b): (Adult, RT-PCR) PMID:31031705
